cranioectodermal dysplasia 4
Mus musculus, Alliance of Genome Resources disease annotations

A cranioectodermal dysplasia that has material basis in compound heterozygous mutation in the WDR19 gene on chromosome 4p14.

Identifier: DOID:0080806
Synonyms: CED4
Parent terms: is a cranioectodermal dysplasia
Evidence codes: IEA electronic annotation

Associated genes (1):
- Wdr19 (WD repeat domain 19): implicated via orthology, IEA based on WDR19 (Hsa)
